# calcium activated phosphatidylcholine scrambling

Organism: Gallus gallus
Source: Gene Ontology annotations
Aspect: biological process
Evidence codes: IBA biological aspect of ancestor

The movement of a population of phosphatidylcholine molecules from one leaflet of the plasma membrane bilayer to the opposite leaflet as a result of a calcium stimulus.

Genes annotated directly (1):
- ANO6 (anoctamin 6): involved in, IBA

Identifier: GO:0061590
Parent terms: is a calcium activated phospholipid scrambling
